Organism: Arabidopsis thaliana
Source: Gene Ontology annotations
Aspect: biological process
Evidence codes: IDA direct assay

Genes annotated directly (1):
- AAT1 (amino acid transporter 1): involved in, IDA PMID:8618839

GO term: L-valine transmembrane transport
The directed movement of L-valine across a membrane.
Identifier: GO:1903785
Parent terms: is a valine transport; is a L-alpha-amino acid transmembrane transport
Child terms with annotated genes: L-valine import across plasma membrane (1)
